# Serpine2

Organism: Mus musculus
Source: miEAA, miRTarBase mature

microRNAs (2):
- mmu-miR-340-5p
- mmu-miR-362-5p
